Disease: Phosphaturia
Species: Homo sapiens
Database: Rat Genome Database disease ontology annotations
Description: An excess of phosphates in the urine.
Identifier: DOID:9006849
Parent terms: is a phosphorus metabolism disease; is a Urination Disorders
Evidence codes: ISO sequence orthology

Genes annotated directly (1):
- PTH (parathyroid hormone): ISO PMID:22859939
